Organism: Homo sapiens
Source: Harmonizome dataset GO Cellular Component Annotations 2025
Set type: cellular component
Association: gene-cellular component associations from curated gene annotations
Measurement: association by literature curation

Genes (9):
- RBM15 (RNA binding motif protein 15)
- RBM15B (RNA binding motif protein 15B)
- VIRMA (vir like m6A methyltransferase associated)
- ZC3H13 (zinc finger CCCH-type containing 13)
- CBLL1 (Cbl proto-oncogene like 1)
- WTAP (WT1 associated protein)
- METTL3 (methyltransferase 3, N6-adenosine-methyltransferase complex catalytic subunit)
- METTL4 (methyltransferase 4, N6-adenosine)
- METTL14 (methyltransferase 14, N6-adenosine-methyltransferase non-catalytic subunit)

Set: RNA N6-methyladenosine methyltransferase complex
Link: http://amigo.geneontology.org/amigo/term/GO:0036396
